# Fractures, Bone

Organism: Homo sapiens
Source: Harmonizome dataset HuGE Navigator Gene-Phenotype Associations
Set type: phenotype
Association: gene-phenotype associations by automated GWAS curation
Measurement: genetic association by text-mining

Breaks in bones. (Experimental Factor Ontology, EFO_0003931)

Genes (116):
- ACVR2B (activin A receptor type 2B)
- ADAM19 (ADAM metallopeptidase domain 19)
- ADRB3 (adrenoceptor beta 3)
- AFG1L (AFG1 like ATPase)
- ALOX12 (arachidonate 12-lipoxygenase, 12S type)
- ALOX15 (arachidonate 15-lipoxygenase)
- ALPL (alkaline phosphatase, biomineralization associated)
- APOE (apolipoprotein E)
- AR (androgen receptor)
- ARHGAP1 (Rho GTPase activating protein 1)
- BGLAP (bone gamma-carboxyglutamate protein)
- CCDC170 (coiled-coil domain containing 170)
- CER1 (cerberus 1, DAN family BMP antagonist)
- CIITA (class II major histocompatibility complex transactivator)
- CLCN7 (Cl-/H+ antiporter 7)
- CLEC10A (C-type lectin domain containing 10A)
- COL1A1 (collagen type I alpha 1 chain)
- COL1A2 (collagen type I alpha 2 chain)
- COMT (catechol-O-methyltransferase)
- CRHR1 (corticotropin releasing hormone receptor 1)
- CTNNB1 (catenin beta 1)
- CYP19A1 (cytochrome P450 family 19 subfamily A member 1)
- CYP21A2 (cytochrome P450 family 21 subfamily A member 2)
- CYP27B1 (cytochrome P450 family 27 subfamily B member 1)
- CYP2D6 (cytochrome P450 family 2 subfamily D member 6 (gene/pseudogene))
- CYP2R1 (cytochrome P450 family 2 subfamily R member 1)
- DBP (D-box binding PAR bZIP transcription factor)
- DHCR7 (7-dehydrocholesterol reductase)
- DKK1 (dickkopf Wnt signaling pathway inhibitor 1)
- ESR1 (estrogen receptor 1)
- ESR2 (estrogen receptor 2)
- F2 (coagulation factor II, thrombin)
- F5 (coagulation factor V)
- FABP3 (fatty acid binding protein 3)
- FGFR1 (fibroblast growth factor receptor 1)
- FMN2 (formin 2)
- FOXL1 (forkhead box L1)
- FTO (FTO alpha-ketoglutarate dependent dioxygenase)
- GALNT3 (polypeptide N-acetylgalactosaminyltransferase 3)
- GC (GC vitamin D binding protein)
- GDF5 (growth differentiation factor 5)
- GIPR (gastric inhibitory polypeptide receptor)
- GPATCH1 (G-patch domain containing 1)
- GREM2 (gremlin 2, DAN family BMP antagonist)
- HDAC5 (histone deacetylase 5)
- HROB (homologous recombination factor with OB-fold)
- HSD11B1 (hydroxysteroid 11-beta dehydrogenase 1)
- IBSP (integrin binding sialoprotein)
- IFNG (interferon gamma)
- IGF1 (insulin like growth factor 1)
- IL15 (interleukin 15)
- IL6 (interleukin 6)
- INSIG2 (insulin induced gene 2)
- ITGA1 (integrin subunit alpha 1)
- JAG1 (jagged canonical Notch ligand 1)
- LCT (lactase)
- LDLR (low density lipoprotein receptor)
- LINC00326 (long independently transcribed non-coding RNA 326)
- LRP4 (LDL receptor related protein 4)
- LRP5 (LDL receptor related protein 5)
- LRP6 (LDL receptor related protein 6)
- LTBP3 (latent transforming growth factor beta binding protein 3)
- MARK3 (microtubule affinity regulating kinase 3)
- MC4R (melanocortin 4 receptor)
- MECP2 (methyl-CpG binding protein 2)
- MEF2C (myocyte enhancer factor 2C)
- MEPE (matrix extracellular phosphoglycoprotein)
- MIMS1 (mitochondrial inner membrane structural 1)
- MMP2 (matrix metallopeptidase 2)
- MMP9 (matrix metallopeptidase 9)
- MSTN (myostatin)
- MTHFR (methylenetetrahydrofolate reductase)
- MTR (5-methyltetrahydrofolate-homocysteine methyltransferase)
- MYOD1 (myogenic differentiation 1)
- MYOG (myogenin)
- NOS3 (nitric oxide synthase 3)
- NR1D1 (nuclear receptor subfamily 1 group D member 1)
- NR3C1 (nuclear receptor subfamily 3 group C member 1)
- P2RX4 (purinergic receptor P2X 4)
- P2RX7 (purinergic receptor P2X 7)
- P2RY2 (purinergic receptor P2Y2)
- PLCL1 (phospholipase C like 1 (inactive))
- PRDM2 (PR/SET domain 2)
- PTH (parathyroid hormone)
- PTH1R (parathyroid hormone 1 receptor)
- PTH2R (parathyroid hormone 2 receptor)
- PTHLH (parathyroid hormone like hormone)
- RSPO3 (R-spondin 3)
- RUNX2 (RUNX family transcription factor 2)
- SEM1 (SEM1 26S proteasome subunit)
- SEMA7A (semaphorin 7A (JohnMiltonHagen blood group))
- SERPINE1 (serpin family E member 1)
- SLC25A13 (solute carrier family 25 member 13)
- SOST (sclerostin)
- SOX4 (SRY-box transcription factor 4)
- SOX6 (SRY-box transcription factor 6)
- SP7 (Sp7 transcription factor)
- SPTBN1 (spectrin beta, non-erythrocytic 1)
- STARD3NL (STARD3 N-terminal like)
- TGFB1 (transforming growth factor beta 1)
- TGFB2 (transforming growth factor beta 2)
- THRA (thyroid hormone receptor alpha)
- TIMP2 (TIMP metallopeptidase inhibitor 2)
- TLR4 (toll like receptor 4)
- TMEM135 (transmembrane protein 135)
- TNF (tumor necrosis factor)
- TNFRSF11A (TNF receptor superfamily member 11a)
- TNFRSF11B (TNF receptor superfamily member 11b)
- TNFRSF1B (TNF receptor superfamily member 1B)
- TNFSF11 (TNF superfamily member 11)
- TOB1 (transducer of ERBB2, 1)
- VDR (vitamin D receptor)
- VKORC1 (vitamin K epoxide reductase complex subunit 1)
- WLS (Wnt ligand secretion mediator)
- WNT16 (Wnt family member 16)
- ZBTB40 (zinc finger and BTB domain containing 40)
